Holoprosencephaly 10
Homo sapiens, Rat Genome Database disease ontology annotations

Identifier: DOID:9008280
Synonyms: Holoprosencephaly with Microphthalmia and First Branchial Arch Anomalies; HPE10
Parent terms: is a chromosome 1q41-q42 deletion syndrome; is a microphthalmia; is a holoprosencephaly; is a Facies
Evidence codes: IAGP association of genotype and phenotype

Genes annotated directly (2):
- GLI2 (GLI family zinc finger 2): IAGP from ClinVar; IAGP from ClinVar PMID:14581620; IAGP from ClinVar PMID:20685856; 2 more
- DISP1 (dispatched RND transporter family member 1): IAGP from ClinVar; IAGP from OMIM; IAGP from ClinVar PMID:25741868; 1 more
